relative macrocephaly
Homo sapiens, Harmonizome dataset HPO Gene-Disease Associations

A relatively mild degree of macrocephaly in which the head circumference is not above two standard deviations from the mean, but appears dysproportionately large when other factors such as body stature are taken into account. (Human Phenotype Ontology, HP_0004482)

Link: http://compbio.charite.de/hpoweb/showterm?id=HP:0004482
Set type: phenotype
Association: gene-phenotype associations by mapping disease genes to disease phenotypes
Measurement: association by data aggregation

Genes (14):
ACAN, BRAF, CUL4B, DHCR24, FH, IHH, ITCH, NF1, POLE, PTDSS1, RIT1, SERPINH1, THRA, XYLT1
